# Opioid Signalling

Organism: Homo sapiens
Source: Harmonizome dataset Reactome Pathways 2014
Set type: pathway

Genes (80):
PRKAR2B, PRKAR1B, OPRM1, GNG3, POMC, GNG11, GNG8, PLA2G4A, PDE4A, ADCY1, GNG5, GNGT1, GNB4, CDK5, PRKCA, PPP2CA, PPP2R5D, PRKCD, ITPR1, GNAT1, PPP2CB, GNG10, PRKAR2A, GNG4, GNB2,
PLCB4, PRKAR1A, GNB3, ADCY6, ADCY5, PDE1C, GNB5, PLCB1, PPP3R1, PPP3CA, GNAT3, ADCY3, ITPR2, PDE4D, PLCB3, PPP2R1B, GRK2, GNB1, GNAI1, GNG12, PPP3CB, GNAO1, GNG2, GNAI3, GNAT2,
ADCY8, GNAL, MAPK1, GNG7, PPP3CC, PLCB2, PDE4B, PDYN, PRKACA, PPP1R1B, CALM1, ADCY9, PPP1CA, ITPR3, PPP2R1A, PRKCG, ADCY4, PDE1B, PRKACG, GNGT2, PRKACB, PDE4C, ADCY2, GNAZ, CAMK4,
CREB1, PDE1A, GNG13, ADCY7, GNAI2

Link: http://www.reactome.org/PathwayBrowser/#/R-HSA-111885
